# regulation of sperm capacitation

Organism: Rattus norvegicus
Source: Gene Ontology annotations
Aspect: biological process
Evidence codes: IBA biological aspect of ancestor; ISO sequence orthology; ISS sequence or structural similarity

Any process that modulates the frequency, rate or extent of sperm capacitation.

Genes annotated directly (2):
- Tcp11 (t-complex 11): involved in, ISS; IBA; ISO
- Tcp11x2 (t-complex 11 family, X-linked 2): involved in, IBA

Further genes annotated to more specific terms (3):
Adam7, Paep, Tmprss12

Identifier: GO:1902490
Parent terms: is a regulation of multicellular organismal process; is a regulation of cell maturation; is a regulation of reproductive process
Regulates: regulates sperm capacitation
Child terms with annotated genes: negative regulation of sperm capacitation (1); positive regulation of sperm capacitation (2)
